Gene set: UNC13D
Species: Homo sapiens
Database: Harmonizome dataset Pathway Commons Protein-Protein Interactions
Description: unc-13 homolog D (C. elegans). This gene encodes a protein that is a member of the UNC13 family, containing similar domain structure as other family members but lacking an N-terminal phorbol ester-binding C1 domain present in other Munc13 proteins. The protein appears to play a role in vesicle maturation during exocytosis and is involved in regulation of cytolytic granules secretion. Mutations in this gene are associated with familial hemophagocytic lymphohistiocytosis type 3, a genetically heterogeneous, rare autosomal recessive disorder. [provided by RefSeq, Jul 2008] (NCBI Entrez Gene Database, 201294)
Link: http://www.ncbi.nlm.nih.gov/gene/201294
Set type: interacting protein
Association: protein-protein associations from low-throughput or high-throughput protein-protein interaction data
Measurement: association by data aggregation

Genes (8):
CUL5, LMNA, NSF, RAB27A, RAB27B, UBC, VPS37B, XRN2
